mucosa-associated lymphoid tissue development (GO:0048537)
Mus musculus, miEAA, GO Annotations indirect mature

microRNAs (1):
- mmu-miR-582-5p
